microRNA set: Phenylalanine, tyrosine and tryptophan biosynthesis
Species: Homo sapiens
Database: miEAA, KEGG mature

microRNAs (55):
- hsa-miR-8064
- hsa-miR-377-5p
- hsa-miR-122b-5p
- hsa-miR-6880-5p
- hsa-miR-205-5p
- hsa-miR-452-5p
- hsa-miR-6499-3p
- hsa-miR-335-5p
- hsa-miR-483-3p
- hsa-miR-665
- hsa-miR-455-3p
- hsa-miR-92a-3p
- hsa-miR-1-3p
- hsa-miR-6740-5p
- hsa-miR-429
- hsa-miR-548f-3p
- hsa-miR-5582-3p
- hsa-miR-548e-3p
- hsa-miR-216b-3p
- hsa-miR-4676-3p
- hsa-miR-7847-3p
- hsa-miR-93-3p
- hsa-miR-16-5p
- hsa-miR-590-3p
- hsa-miR-342-3p
- hsa-miR-892c-3p
- hsa-miR-8485
- hsa-miR-548a-3p
- hsa-miR-186-3p
- hsa-miR-181a-5p
- hsa-miR-484
- hsa-miR-6851-5p
- hsa-miR-3689d
- hsa-miR-181c-5p
- hsa-miR-1292-3p
- hsa-miR-549a-3p
- hsa-miR-548ar-3p
- hsa-miR-6516-5p
- hsa-miR-4448
- hsa-miR-200b-3p
- hsa-miR-200c-3p
- hsa-miR-4537
- hsa-miR-376c-3p
- hsa-miR-181d-5p
- hsa-miR-181b-5p
- hsa-miR-196a-5p
- hsa-miR-6086
- hsa-miR-17-3p
- hsa-miR-548az-3p
- hsa-miR-6840-3p
- hsa-miR-603
- hsa-miR-769-5p
- hsa-miR-1324
- hsa-miR-6134
- hsa-miR-5003-5p
